detoxification of arsenic-containing substance
Macaca mulatta, Gene Ontology annotations

Any process that reduces or removes the toxicity of compounds containing arsenic, including arsenates, arsenites, and arsenides. These include transport of such compounds away from sensitive areas and to compartments or complexes whose purpose is sequestration of arsenic or arsenic-containing compounds.

Identifier: GO:0071722
Synonyms: detoxification of arsenic
Parent terms: is a detoxification; part of response to arsenic-containing substance
Aspect: biological process
Evidence codes: IEA electronic annotation

Genes annotated directly (1):
- AQP9 (aquaporin 9): involved in, IEA
